Transcription factor: MIXL1 (Mix paired-like homeobox)
Species: Homo sapiens
Database: ChEA3 tissue library, upper GI
Content: genes co-expressed with the factor in samples of this tissue

Co-expressed genes (300):
SHOX, SLC3A1, SLC60A2P1, OSBPL6, WIPF3, SYT14, RIC8B, NR6A1, SLC13A5, RP11-93O17.2, TPH1, PCDHGA10, NTNG1, MYOG, PPARA, FADS3, ME2, SLC2A4, PLEKHA3, TRIM41, ZNF268, PLD5, SLC30A7, TTC39C, PCNX2,
ZNF26, SPATA4, ARID3A, AC006509.7, PCDHB1, ADAM17, GTF2IP13, RP11-179A10.2, RP5-994D16.11, CDIN1, BICC1, RP11-617J18.1, GCNT4, OR9Q1, SCYL3, PPM1N, CTD-2299E8.1, SIX3, SCIN, MIA2, PRCP, RP11-484L7.1, GRIN2A, ARHGEF26, RP11-229P13.2,
TTC19, GPM6A, LCMT2, SPATA17, TRABD2A, DCD, PRRG3, APOOL, ZBTB20, SRGAP1, RDH11, SLX4IP, ZNF70, GBP1P1, PLCE1, MSR1, WDR43, RIT1, SINHCAFP3, TMEM106B, SDC3, EYA1, RP11-628J14.1, HMGN1P14, HS3ST1,
PTEN, SULT1A1, NABP1, ANKRD1, CCNI2, GIGYF1, RP11-354K4.1, USP8, ZNF426, RP11-154D6.2, FGF8, SLITRK2, RP11-694O4.1, AVL9, GABBR2, ZNF280B, BAP1, UBE2W, CADPS, ZNF397, CARD8, RP11-290O12.1, CACNA1A, MIMS1, RP5-928E24.4,
ATAD3C, GSTM3, PARD6B, SENP5, ZNF414, USF1, RPSAP48, RP11-38O23.4, CPEB1, PLA2G4C, COX7B, NKX3-1, UGT2B11, ADH6, ZNHIT1, AC000367.1, RP11-325O24.5, GMFB, HTATSF1P1, RIC3, NMD3, MAFF, KLLN, MMAB, MACC1,
SRSF6, BMPR1B, HEPACAM, RP11-217O12.1, KAT7, GJD2, LRTM1, IREB2, UBXN6, RP11-480O10.2, NOG, CRB1, RP13-93L13.2, SENP7, RNASEH2B, NPM1P40, FAM107A, SOCS2, DPP6, LMOD3, CTD-2062F14.2, FGF12, CHMP3, EEF1A1P31, SEZ6,
TULP4, ZNF7, KLHL34, ESRRB, MIX23, CAMK2B, TNRC6B, FOXP1, L2HGDH, B3GAT2, BTN3A2, ZNF83, AC008810.1, AL135745.1, RP11-24B13.2, RPS3AP46, BTBD7P1, TFDP2, BZW1, RP11-334E6.2, CDH6, PGBD4, ZNF100, TIMM50, SLITRK4,
ZNF688, GDPGP1, CNNM2, RBM22P2, RNF152, UBE2D4, HS3ST3B1, KCNJ3, MAEA, RPGRIP1, YIPF4, TTC39B, BROX, MTO1, PLA2R1, CNKSR2, TMTC3, CNTLN, MAST4, NEUROD2, ASB8, ZNF302, APOBEC3D, CHST12, CA14,
KANK1, MTHFD2P1, EMX2, PCDHA5, RPS14P4, BCDIN3D, MLLT3, RP11-113I24.1, BTBD9, REX1BD, AC109486.1, KIAA1210, PIAS2, TNFRSF13C, PDK1, ZNF557, SLC24A2, PRRT2, SPG7, FBXO33, ZSWIM1, PDGFA, CPB1, ATP5F1A, USP28,
CHST5, SOX11, RGS12, SRGAP2B, FAM124A, RP4-569D19.5, H4C15, LLNLF-187D8.1, IL5RA, FBXL18, LYPD4, PAX5, GPR85, RP3-455H14.1, DPPA4, KPNB1, IRF2BPL, DCUN1D3, HNRNPA1P54, HSPA4, ITGAX, LMO3, SLC25A48, NAALADL2, GTF2H5,
PSMB9, SCAND2P, RGS16, DSEL, NCALD, AC004386.4, RAD54L2, RP11-358L22.2, TMEM144, RAPGEF4, UBTFL9, RAD51C, ERBB3, MRPS23, RP11-22C8.1, GPR35, PAN3, EFR3B, CD47, LYRM1, SENP2, LRRC69, MARCHF6, RAD52, SHH,
BACH2, CNOT6L, TTC28, RP11-536C10.14, WNT3, DBN1, ARID5B, AC018634.9, POLR1C, PPM1K, CDC42SE1, ZNF121, MED19, KXD1, EML6, DMWD, C10orf67, DNMT3A, RPS26P8, RP11-331N16.1, RNF122, PTGIR, PXMP4, PA2G4P1, USP27X
